# TG(18:4(6Z,9Z,12Z,15Z)/20:2n6/20:5(5Z,8Z,11Z,14Z,17Z))

Organism: Homo sapiens
Source: Harmonizome dataset HMDB Metabolites of Enzymes
Set type: metabolite
Association: protein-metabolite associations by manual literature curation
Measurement: association by literature curation

Genes (34):
- APOA1 (apolipoprotein A1)
- APOA4 (apolipoprotein A4)
- APOA5 (apolipoprotein A5)
- APOB (apolipoprotein B)
- APOC3 (apolipoprotein C3)
- APOE (apolipoprotein E)
- CD36 (CD36 molecule (CD36 blood group))
- CEL (carboxyl ester lipase)
- CES1 (carboxylesterase 1)
- CETP (cholesteryl ester transfer protein)
- CPT1A (carnitine palmitoyltransferase 1A)
- CPT1B (carnitine palmitoyltransferase 1B)
- CPT2 (carnitine palmitoyltransferase 2)
- DGAT1 (diacylglycerol O-acyltransferase 1)
- DGAT2 (diacylglycerol O-acyltransferase 2)
- LIPA (lipase A, lysosomal acid type)
- LIPC (lipase C, hepatic type)
- LIPE (lipase E, hormone sensitive type)
- LIPF (lipase F, gastric type)
- LIPG (lipase G, endothelial type)
- LPL (lipoprotein lipase)
- MGLL (monoglyceride lipase)
- MOGAT1 (monoacylglycerol O-acyltransferase 1)
- MOGAT2 (monoacylglycerol O-acyltransferase 2)
- MOGAT3 (monoacylglycerol O-acyltransferase 3)
- MTTP (microsomal triglyceride transfer protein)
- P4HB (prolyl 4-hydroxylase subunit beta)
- PLB1 (phospholipase B1)
- PNLIP (pancreatic lipase)
- PNLIPRP1 (pancreatic lipase related protein 1)
- PNLIPRP2 (pancreatic lipase related protein 2 (gene/pseudogene))
- PNPLA3 (patatin like domain 3, 1-acylglycerol-3-phosphate O-acyltransferase)
- PNPLA4 (patatin like domain 4, phospholipase and triacylglycerol lipase)
- SLC27A1 (solute carrier family 27 member 1)

Link: http://www.hmdb.ca/metabolites/HMDB55461
